GO term: positive regulation of peptidoglycan recognition protein signaling pathway
Species: Drosophila melanogaster
Database: Gene Ontology annotations
Description: Any process that increases the rate, frequency, or extent of the peptidoglycan recognition protein signaling pathway.
Identifier: GO:0061059
Synonyms: positive regulation of peptidoglycan recognition protein signalling pathway
Parent terms: is a regulation of peptidoglycan recognition protein signaling pathway; is a positive regulation of pattern recognition receptor signaling pathway; is a positive regulation of defense response to bacterium
Regulates: positively regulates peptidoglycan recognition protein signaling pathway
Aspect: biological process
Evidence codes: HMP high-throughput mutant phenotype; IDA direct assay; IGI genetic interaction; IMP mutant phenotype

Genes annotated directly (20):
- LUBEL (Linear Ubiquitin E3 ligase): involved in, IDA PMID:30026495
- dgrn (degringolade): involved in, IGI with PGRP-LC PMID:28621429
- eIF3f1 (eukaryotic translation initiation factor 3 subunit f1): involved in, IMP (part of defense response to Gram-negative bacterium; part of antibacterial innate immune response) PMID:38279019
- lola (longitudinals lacking): involved in, HMP PMID:16163390
- velo (veloren): involved in, IMP PMID:34330981
- Traf6 (TNF-receptor-associated factor 6): involved in, IMP PMID:30879902
- CG4968 (uncharacterized protein): involved in, IMP PMID:36778143
- UbcE2M (NEDD8-conjugating enzyme UbcE2M): involved in, IMP PMID:26707646
- Parp1 (Poly-(ADP-ribose) polymerase 1): involved in, IMP PMID:27527593
- PGRP-LA (Peptidoglycan recognition protein LA): involved in, IMP PMID:23922788
- hyd (hyperplastic discs): involved in, IMP PMID:32339205
- akirin (akirin): involved in, IMP PMID:18066067; IMP PMID:32339205
- Ubc4 (Ubiquitin conjugating enzyme 4): involved in, IMP PMID:26707646
- CG8046 (uncharacterized protein): involved in, IMP PMID:28539433
- PGRP-SD (Peptidoglycan recognition protein SD): involved in, IGI with PGRP-LC PMID:27851910; IMP PMID:27851910
- Uba3 (Ubiquitin-like activating enzyme 3): involved in, IMP PMID:26707646
- sick (sickie): involved in, IMP PMID:15221030
- Rassf (Ras association family member): involved in, IMP (part of defense response to virus; part of positive regulation of peptidoglycan recognition protein signaling pathway) PMID:35905720
- Charon (charon): involved in, IMP PMID:27527593
- lncRNA:CR33942 (long non-coding RNA:CR33942): involved in, IDA PMID:35720331
